Organism: Homo sapiens
Source: Harmonizome dataset DisGeNET Gene-Disease Associations
Set type: disease
Association: gene-disease associations curated from genetic association studies
Measurement: genetic association by data aggregation from genome-wide association and other genetic association studies

Genes (11):
- BRAF (B-Raf proto-oncogene, serine/threonine kinase)
- EPHA2 (EPH receptor A2)
- HRAS (HRas proto-oncogene, GTPase)
- KRAS (KRas proto-oncogene, GTPase)
- MAP2K1 (mitogen-activated protein kinase kinase 1)
- MAP2K2 (mitogen-activated protein kinase kinase 2)
- NRAS (NRAS proto-oncogene, GTPase)
- PTPN11 (protein tyrosine phosphatase non-receptor type 11)
- RAF1 (Raf-1 proto-oncogene, serine/threonine kinase)
- SHOC2 (SHOC2 leucine rich repeat scaffold protein)
- SOS1 (SOS Ras/Rac guanine nucleotide exchange factor 1)

Set: Female Pseudo-Turner Syndrome
Link: https://www.disgenet.org/browser/0/1/0/C1527404
